Organism: Schizosaccharomyces pombe
Source: PomBase single-locus phenotype annotations

Genes whose perturbation gives this phenotype (8):
- bot1 (mitochondrial ribosomal protein subunit S45): bot1delta (deletion, cell viability assay) PMID:34984977
- elp1 (elongator subunit Iki3): elp1delta (deletion, cell viability assay) PMID:34984977
- gpd1 (glycerol-3-phosphate dehydrogenase Gpd1): gpd1delta (deletion, cell growth assay) PMID:34984977; gpd1delta (deletion, cell viability assay) PMID:34984977
- phx1 (DNA-binding transcription factor, stationary phase-specific Phx1): phx1delta (deletion, cell viability assay) PMID:34984977
- rps1502 (40S ribosomal protein uS19): rps1502delta (deletion, cell viability assay) PMID:34984977
- SPOM_SPAC227.17C (uncharacterized protein): rea1delta (deletion, cell viability assay) PMID:34984977
- tif310 (translation initiation factor eIF3j (p35)): tif310delta (deletion, cell viability assay) PMID:34984977
- wdr44 (WD repeat-containing protein): wdr44delta (deletion, cell viability assay) PMID:34984977

Phenotype: increased cell population viability on glycerol carbon source
A vegetative cell population phenotype in which a larger than normal proportion of cells is viable when grown with glycerol as carbon source. In High Throughput Phenotyping this is typically assessed using phloxine as a dye.
Identifier: FYPO:0009015
Synonyms: increased cell population viability during vegetative growth on glycerol carbon source
Parent terms: is a increased vegetative cell population viability
